microRNA set: guanylate kinase-associated protein clustering (GO:0097117)
Species: Mus musculus
Database: miEAA, GO Annotations indirect mature

microRNAs (8):
- mmu-miR-129-5p
- mmu-miR-669n
- mmu-miR-136-5p
- mmu-miR-297b-5p
- mmu-miR-297a-5p
- mmu-miR-592-5p
- mmu-miR-297c-5p
- mmu-miR-758-3p
